Organism: Homo sapiens
Source: Human Phenotype Ontology gene annotations

Genes with this phenotype in their diseases (30):
- CHD7 (chromodomain helicase DNA binding protein 7): Normosmic congenital hypogonadotropic hypogonadism (ORPHA:432, very frequent)
- CYP17A1 (cytochrome P450 family 17 subfamily A member 1): Congenital adrenal hyperplasia due to 17-alpha-hydroxylase deficiency (ORPHA:90793, frequent)
- DCHS1 (dachsous cadherin-related 1): Cerebrofacioarticular syndrome (ORPHA:314679, occasional)
- DHX37 (DEAH-box helicase 37): 46,XY sex reversal 11 (OMIM:273250)
- DUSP6 (dual specificity phosphatase 6): Normosmic congenital hypogonadotropic hypogonadism (ORPHA:432, very frequent)
- EMX2 (empty spiracles homeobox 2): Normosmic congenital hypogonadotropic hypogonadism (ORPHA:432, very frequent)
- ESR1 (estrogen receptor 1): Estrogen resistance syndrome (ORPHA:785, very frequent)
- FAT4 (FAT atypical cadherin 4): Cerebrofacioarticular syndrome (ORPHA:314679, occasional)
- FGF17 (fibroblast growth factor 17): Normosmic congenital hypogonadotropic hypogonadism (ORPHA:432, very frequent)
- FGF8 (fibroblast growth factor 8): Normosmic congenital hypogonadotropic hypogonadism (ORPHA:432, very frequent)
- FGFR1 (fibroblast growth factor receptor 1): Normosmic congenital hypogonadotropic hypogonadism (ORPHA:432, very frequent)
- GNRH1 (gonadotropin releasing hormone 1): Normosmic congenital hypogonadotropic hypogonadism (ORPHA:432, very frequent)
- GNRHR (gonadotropin releasing hormone receptor): Normosmic congenital hypogonadotropic hypogonadism (ORPHA:432, very frequent)
- HS6ST1 (heparan sulfate 6-O-sulfotransferase 1): Normosmic congenital hypogonadotropic hypogonadism (ORPHA:432, very frequent)
- IL17RD (interleukin 17 receptor D): hypogonadotropic hypogonadism 18 with or without anosmia (OMIM:615267, 7/8)
- KISS1 (KiSS-1 metastasis suppressor): Normosmic congenital hypogonadotropic hypogonadism (ORPHA:432, very frequent)
- KISS1R (KISS1 receptor): Normosmic congenital hypogonadotropic hypogonadism (ORPHA:432, very frequent); hypogonadotropic hypogonadism 8 with or without anosmia (OMIM:614837, 6/6)
- MAGEL2 (MAGE family member L2): Schaaf-Yang syndrome (ORPHA:398069, frequent)
- NHLH2 (nescient helix-loop-helix 2): Normosmic congenital hypogonadotropic hypogonadism (ORPHA:432, very frequent); hypogonadotropic hypogonadism 27 without anosmia (OMIM:619755, 1/1)
- NR0B1 (nuclear receptor subfamily 0 group B member 1): X-linked adrenal hypoplasia congenita (OMIM:300200)
- NSMF (NMDA receptor synaptonuclear signaling and neuronal migration factor): Normosmic congenital hypogonadotropic hypogonadism (ORPHA:432, very frequent)
- NUP107 (nucleoporin 107): ovarian dysgenesis 6 (OMIM:618078, 5/5)
- PROK2 (prokineticin 2): Normosmic congenital hypogonadotropic hypogonadism (ORPHA:432, very frequent); hypogonadotropic hypogonadism 4 with or without anosmia (OMIM:610628, 3/3)
- PROKR2 (prokineticin receptor 2): Normosmic congenital hypogonadotropic hypogonadism (ORPHA:432, very frequent)
- RNF216 (ring finger protein 216): cerebellar ataxia-hypogonadism syndrome (OMIM:212840, 6/12)
- SIM1 (SIM bHLH transcription factor 1): SIM1-related Prader-Willi-like syndrome (ORPHA:398079, frequent)
- SPRY4 (sprouty RTK signaling antagonist 4): Normosmic congenital hypogonadotropic hypogonadism (ORPHA:432, very frequent)
- TAC3 (tachykinin precursor 3): Normosmic congenital hypogonadotropic hypogonadism (ORPHA:432, very frequent)
- TACR3 (tachykinin receptor 3): Normosmic congenital hypogonadotropic hypogonadism (ORPHA:432, very frequent); hypogonadotropic hypogonadism 11 with or without anosmia (OMIM:614840)
- WDR11 (WD repeat domain 11): Normosmic congenital hypogonadotropic hypogonadism (ORPHA:432, very frequent)

Further genes annotated to more specific terms (2):
- LMNA (lamin A/C)
- ZMPSTE24 (zinc metallopeptidase STE24)

Phenotype: Absence of pubertal development
Identifier: HP:0008197
Parent terms: is a Puberty and gonadal disorders
Child terms with annotated genes: Pubertal developmental failure in females (2)
